Relations of Homo sapiens SDHAP2 in curated interaction databases, through Pathway Commons

SDHAP2 interacts with AP1G2 (BioGRID) [PMID 33961781]; ARGLU1 (BioGRID) [PMID 33961781]; CCT2 (BioGRID) [PMID 33961781]; CCT6A (BioGRID) [PMID 33961781]; CCT7 (BioGRID) [PMID 33961781]; DCAF13 (BioGRID) [PMID 33961781]; DDX11 (BioGRID) [PMID 33961781]; DHX35 (BioGRID) [PMID 33961781]; FDXR (BioGRID) [PMID 33961781]; PRPF38A (BioGRID) [PMID 33961781]; PRRC2A (BioGRID) [PMID 33961781]; SLTM (BioGRID) [PMID 33961781]; TCP1 (BioGRID) [PMID 33961781]; TRIM25 (BioGRID) [PMID 29117863]; ZC3H4 (BioGRID) [PMID 33961781]; ZFC3H1 (BioGRID) [PMID 33961781].